# Pyoderma

Organism: Homo sapiens
Source: DisGeNET, all sources
Class: Disease or Syndrome

Score 0.1 to 0.3 (3):
BTK IL10RA PSTPIP1

Score below 0.1, mostly text-mined (4):
GAST, GALNS, ATOD1, PAGR1

UMLS: C0034212
